positive regulation of type I interferon production
Homo sapiens, Gene Ontology annotations

Any process that activates or increases the frequency, rate, or extent of type I interferon production. Type I interferons include the interferon-alpha, beta, delta, episilon, zeta, kappa, tau, and omega gene families.

Identifier: GO:0032481
Synonyms: positive regulation of type I IFN production; up regulation of type I interferon production; up-regulation of type I interferon production; upregulation of type I interferon production
Parent terms: is a positive regulation of cytokine production; is a regulation of type I interferon production
Regulates: positively regulates type I interferon production
Child terms with annotated genes: positive regulation of interferon-alpha production (25); positive regulation of interferon-beta production (42)
Aspect: biological process
Evidence codes: IBA biological aspect of ancestor; IDA direct assay; IEA electronic annotation; IMP mutant phenotype; ISS sequence or structural similarity; TAS traceable author statement

Genes annotated directly (30):
- CGAS (cyclic GMP-AMP synthase): involved in, IDA PMID:24077100; IDA PMID:26046437; IDA PMID:28363908; IDA PMID:28738408; 6 more
- CLEC12A (C-type lectin domain family 12 member A): involved in, ISS
- DDX3X (DEAD-box helicase 3 X-linked): involved in, IDA PMID:23478265
- G3BP1 (G3BP stress granule assembly factor 1): involved in, IMP PMID:30510222; IDA PMID:30804210
- GAPDH (glyceraldehyde-3-phosphate dehydrogenase): involved in, IDA PMID:27387501
- GARIN5A (golgi associated RAB2 interactor 5A): involved in, ISS
- IKBKE (inhibitor of nuclear factor kappa B kinase subunit epsilon): involved in, IDA PMID:12692549; IBA; IEA
- IRAK1 (interleukin 1 receptor associated kinase 1): involved in, IMP PMID:23633945
- IRF3 (interferon regulatory factor 3): involved in, IDA PMID:18636090; IDA PMID:25636800; IDA PMID:36603579; IEA
- IRF5 (interferon regulatory factor 5): involved in, IDA PMID:32433612
- IRF7 (interferon regulatory factor 7): involved in, IDA PMID:17404045; IEA
- KPNA2 (karyopherin subunit alpha 2): involved in, IDA PMID:32130408
- MAVS (mitochondrial antiviral signaling protein): involved in, IDA PMID:16858409
- MYD88 (MYD88 innate immune signal transduction adaptor): involved in, IMP PMID:23633945
- PBLD (phenazine biosynthesis like protein domain containing): involved in, IMP PMID:39362857; IEA
- PQBP1 (polyglutamine binding protein 1): involved in, IDA PMID:26046437
- PTPN22 (protein tyrosine phosphatase non-receptor type 22): involved in, IMP (occurs in macrophage) PMID:23871208
- STING1 (stimulator of interferon response cGAMP interactor 1): involved in, IDA PMID:22394562; IDA PMID:23747010; IDA PMID:25636800; IDA PMID:26669264; 7 more
- TANK (TRAF family member associated NFKB activator): involved in, IDA PMID:21931631
- TBK1 (TANK binding kinase 1): involved in, IDA PMID:14703513; TAS PMID:21042276; IDA PMID:22394562; IDA PMID:25636800; 3 more
- TICAM1 (TIR domain containing adaptor molecule 1): involved in, IDA PMID:28049150; IBA; IEA
- TICAM2 (TIR domain containing adaptor molecule 2): involved in, IDA PMID:25385819; IBA
- TRAF3 (TNF receptor associated factor 3): involved in, IDA PMID:19898473
- TRAF3IP3 (TRAF3 interacting protein 3): involved in, IDA PMID:31390091
- TRIM15 (tripartite motif containing 15): involved in, IMP (part of positive regulation of RIG-I signaling pathway) PMID:23077300
- TRIM28 (tripartite motif containing 28): involved in, IDA PMID:38495890
- UAP1 (UDP-N-acetylglucosamine pyrophosphorylase 1): involved in, IDA PMID:36603579
- USP22 (ubiquitin specific peptidase 22): involved in, IDA PMID:32130408
- XIAP (X-linked inhibitor of apoptosis): involved in, IDA PMID:36394357
- ZCCHC3 (zinc finger CCHC-type containing 3): involved in, IBA; IEA

Genes annotated directly: involved in, IEA (4):
SYK TRAF6 CD14 PLCG2

Genes annotated directly: involved in, ISS; IEA (5):
DHX33, RAB2B, IRF1, DHX58, GSK3B

Further genes annotated to more specific terms (41):
ARRDC4, CHUK, DHX35, DHX36, DHX9, HMGB1, HMGB2, HSP90AA1, HSPD1, IFIH1, ISG15, MMP12, NMB, NMBR, OAS1, OAS2, OAS3, POLR3A, POLR3B, POLR3C, POLR3D, POLR3F, POLR3G, PTPN11, RIGI,
RIOK3, RIPK2, RNF135, SETD2, STAT1, TLR2, TLR3, TLR4, TLR7, TLR8, TLR9, TOMM70, TRADD, TRIM56, TRIM65, ZC3HAV1
